Organism: Mus musculus
Source: miEAA, miRPathDB GO Biological process mature

microRNAs (3):
- mmu-miR-875-5p
- mmu-miR-211-5p
- mmu-miR-3074-1-3p

microRNA set: growth hormone secretion
